Organism: Mus musculus (genes given as human orthologs)
Source: Harmonizome dataset Allen Brain Atlas Adult Mouse Brain Tissue Gene Expression Profiles
Set type: tissue
Association: gene-tissue associations by differential expression of gene across tissues
Measurement: gene expression by in situ hybridization

High expression (1222):
NAA30, BANF1, VPS9D1, SIK2, SPACA9, TAF7L, IQGAP3, KCNK10, STMN2, PPP1R18, UNC13D, PSPC1, CD6, NFE2, CIRSR, ZNF12, XYLB, ASPH, TCF20, TMEM154, HOXC13, FOXP3, LNX2, PDX1, CD37,
ZMIZ1, H1-0, KCNC1, FNDC10, KRTAP13-2, MNAT1, SIKE1, TEX13A, CD300A, RAD9A, PARP6, C6orf136, TIGD5, A4GNT, GFM2, ZNF717, KAT6A, ZNF710, BHLHA9, MAX, ZNF219, KCNA10, SP110, CBLB, PLA2G2F,
ANKRD53, ZBTB44, RIMS1, NMNAT1, C20orf173, SUSD6, TMEM132A, SOWAHB, EXPH5, CCNI, TATDN2, RPGRIP1, NUMB, PAGR1, SIX2, GPBAR1, RAI2, SRCAP, CA4, ZRANB1, STAP2, MYOG, PITPNM1, RPS6KA1, SPHK2,
PCED1A, POLR3GL, COL18A1, PTPN21, ZNF687, FUNDC2, IGLON5, PLCH2, PPP1R10, SKI, WRAP53, TMEM91, WDR36, DNAJC12, PCDHGA8, SNAI1, GIT2, FNBP1, ARFGAP1, IBTK, SPATA31G1, ADCK2, FABP2, SH2D1B, ARK2N,
C19orf67, PSCA, DNM3, BRD2, PNPLA3, MMP25, GID8, PATL1, GPRC5C, PRX, GLIPR1L2, EPPIN-WFDC6, ATXN7L1, TAF1C, AHR, KIRREL3, GFY, CNKSR3, ISX, BRD10, DRC5, WSCD2, ANAPC11, TMEM174, PLAG1,
SMARCD2, SP7, FERRY3, DGKK, SELENON, RNF43, TBL1X, TBC1D22B, MPZL1, OR51B6, FOXA2, FOXH1, ST8SIA6, NFIC, BRPF1, PCDHGA7, RBM20, CFL1, ELAVL3, FGF14, XCR1, GPR137C, ZBTB46, ZIC2, ST3GAL2,
INSM1, PIWIL1, VPS33A, NFIA, PEX10, HECTD4, SLC16A11, ECHDC1, SLC7A8, LALBA, CHD8, SRGAP2, INPP5B, ANTXRL, NHERF1, MPP7, KY, BRMS1, RGL3, SPTB, ACKR1, KCNT1, ANXA6, VAX2, SEC14L2,
PROKR1, FCGR1A, PPP1R15B, TCOF1, MED12, ALG3, NOBOX, LURAP1, ST8SIA2, SUZ12, SLC25A16, MTCH2, DUSP5, HEY2, MESP2, RAD21, ZFP36L1, UBL7, MUC6, GRIN2C, OTOG, SERPINB9, ROBO3, TMC8, CHD7,
ZFP82, VMAC, MYADM, CCDC171, WNT3, GDNF, CCNT2, CLEC16A, SLC9A5, USP36, SAXO2, CNTFR, USP28, TMEM89, PRAG1, DMRT2, AVEN, SPRY4, NDUFB7, GALR3, CHERP, TBX10, MTUS1, CCDC33, NKAIN1,
PIEZO1, PLEKHG6, CD28, ANKRD52, VSIG4, PYCR1, PCDHGA5, NUMBL, POU5F1, BPIFB2, FKBP5, LRRTM3, AMER3, LRRC32, PELP1, TBX4, COMMD7, ISY1-RAB43, PTPRB, FRS2, RBMX, PRDM16, SAMD8, ADPRHL1, MMP24,
UPK2, ECM2, MYBPC3, DOT1L, PLA2G2E, PCGF2, RASAL3, PCDHGB4, MORC2, ANKRD22, MID1IP1, SMG1, CRTC2, NUP188, TMC5, PWWP2A, HHEX, ARHGAP33, EHD2, RAPGEF4, TRIL, ITCH, TMEM177, NFATC4, MYOD1,
RIMS2, IL2RB, STXBP5L, MAN2A2, RUNDC3B, CA7, RUNX1T1, AMELY, SH3GL1, CXXC5, SMOX, DPF3, JMJD1C, SCYL2, GSTM5, GSTM2, PSORS1C2, ARL11, RAB21, MS4A1, PXN, CNOT3, SNAI2, SYBU, DIDO1,
SMC3, CHN2, CNBP, PIM1, SEPTIN3, TTLL5, GATA4, GCM1, TMEM243, RPH3A, UNK, TOR3A, ETV1, DGKD, ARHGDIB, LY6G6C, TFF1, TREH, OR8I2, HIPK1, SERTAD2, PHACTR3, GALNT13, MARCHF4, DVL2,
UBASH3B, AKT2, BTG1, HOXD1, PRR29, TMEM145, WNK2, ANKRD40, PHACTR4, SOS1, SLC25A19, TMEM230, KDM6A, ADGRF2P, GRIK2, ATN1, SAP130, TMEM225, NAV2, VASN, ZNF583, SPOP, KIF16B, DMRTB1, ASIC1,
ECE1, RPP25L, INPP5E, CBLN3, TSNAXIP1, KCNJ9, PXK, HOXB9, CDC42EP1, TRIM29, PAN2, SH2B1, EMC10, RNF182, PCGF1, CADM3, AADACL4, CDKN1B, SPHKAP, PHF3, LIN7A, FMOD, ITFG2, RPRD2, IFFO1,
MEGF10, PRDM14, HEATR5B, TPST2, SETD2, CELF4, STK10, POLR1B, ZNF521, ELOVL4, H4C16, SLC9A3, TTF2, PCDHGA4, PSEN2, TNFSF12, PCDHGC3, GRM4, PMM2, ADAMTS4, CDK5R2, RAB5C, TXNDC2, COA5, CILK1,
HERPUD2, ATP2A3, PPP2R5B, TLE3, PTPN22, CEP295NL, PIGS, SYNE1, CREB3L4, POGK, ODF2, HOXC5, NUP107, NCKAP5, SHPRH, C15orf61, NREP, RSPH6A, PGGT1B, SHPK, TRIM3, STK32B, FGF7, TFAP2B, PLPP6,
ICMT, UBN2, ROBO4, AIFM3, PTPRR, TIPE2, NBR1, NEUROD1, TMEM41A, ASTN2, GRID2, AIG1, TSPAN9, ABCB10, PLA2G4D, PPM1B, STK17B, IL25, LRRC20, RNF19B, IL16, LOC100507656, HNRNPM, TJP2, FAM107A,
NUMA1, AMBRA1, SLC35D4, ABLIM1, DMRTC2, MPP3, SLC22A4, ALS2, CCPG1, SUN1, ETV4, ERC1, PHLDB1, CAMKK2, SNRK, PPP6R2, SRRT, ACOT2, CDH15, CYP4F12, LCAT, PCDHGB6, GPR63, CPSF7, SLC1A6,
SPRY3, PPFIA1, SYNDIG1, RBM39, P2RY13, RRP1B, HELZ, TAS2R14, PAXBP1, E2F7, PCP2, SLC20A2, PBX2, FOXD3, MRPL17, GNG13, CALB2, PPDPF, SNRNP200, APEX2, MTCL1, ANKLE2, SEPTIN2, FAM117A, PAX2,
DNAL4, THOC2, GPR33, CCL3L3, KATNB1, WIZ, CARD6, TNC, PIK3R3, CYTH3, FOXN4, SOX14, XKR5, NMNAT2, ITPRIPL2, ITGB1BP1, MIA3, TRPC3, PLA2G5, MLPH, ASRGL1, TAS1R2, SSH2, RELN, PLEKHD1,
EFHB, PDE5A, PCSK6, CRTAM, DELE1, SLC66A2, RALY, TSPAN11, TMEM109, BOC, XKR7, SP6, MTSS1, TIMP4, SLC36A3, ZNF846, APPL2, SPATA46, POP4, PTGIR, CDC42BPA, NEUROD2, DVL3, GSKIP, SMC6,
TMEM151B, GAREM2, PEPD, CTDSP1, MPEG1, PAPPA2, DUSP10, DAO, CORO2B, CDC42EP4, POU2F1, SMARCD1, MSANTD4, ANKDD1B, HIPK2, CEP76, PLXDC1, PCBP4, SFXN5, INPP4A, ACSBG1, METRN, SLC6A17, EEF1AKMT1, SLC4A4,
PON3, SH2D4B, ZNF641, CDIN1, POU2AF2, BDKRB1, EPB41L1, PEX13, CDH18, KNDC1, PTPN9, CBLN1, PHF10, CERK, TOLLIP, SLC35C1, JRKL, VGLL3, CDK16, THAP12, CD200R1L, TMEM108, FKRP, PTPRZ1, ZNF473,
COA4, ATXN7, SH3GL2, GDF10, ROR2, NABP2, SCNN1A, GJA5, CRTC1, PI16, CDH22, IGF2BP2, OPN3, RASA3, CYB561A3, RAB43, LGI4, CTBP2, ZNF322, CMKLR1, HEPACAM, LIMD2, MTG2, STRN3, EMC7,
CLCN1, B3GNT5, PRM3, CATSPER1, LHPP, CNR1, HOPX, CRHR1, TEX261, TKT, HPS4, RDH11, VPS13B, PTCHD4, ZHX2, PLCB4, KHNYN, PAQR6, CASQ2, PRKG1, MAST1, ZNF317, SYT12, RPRD1B, SYVN1,
ARAP1, PRPF38B, BCL6, GABRA6, B3GALNT2, ARHGAP5, CKAP4, PTPRM, GOLGA1, PALM, BLK, WIPI1, AGBL5, PCDHAC2, PRRG1, FAM3B, NOB1, CEP72, ESAM, ZDHHC14, FOXP4, TNFRSF13B, MRPS25, NPPC, HBEGF,
MNT, ARHGEF37, SPATC1, CEP126, PCDHGB1, LHX1, GOLGA7B, CALHM2, VPS37D, PDP2, HEYL, MICALL1, DIPK2A, TMEM266, HTR5A, TMEM120A, GDPD1, ENDOV, C1orf21, RCOR2, RTEL1, PTAR1, WASF3, ZIC1, ARHGAP31,
CNKSR1, LMNB2, DGKZ, ARRB1, SVEP1, ABL1, IMPDH1, DHTKD1, MYBPC1, VPS36, SPMIP5, SOX30, KIT, ADAM11, FAM91A1, TEP1, THRAP3, ARHGAP26, SMARCC2, PUM2, CCR8, TRMO, FSHR, KCNIP4, TTC28,
TERT, TAX1BP3, LRIG1, TAFA3, THEM4, CABLES1, MOCOS, PRCC, DZIP3, LRRC18, TM6SF1, GSAP, HDAC8, LEMD2, CHST4, RTL4, PKP3, DAP, POU4F2, CYP4A22, SCNM1, BCAR1, PRKX, CABP5, RFX4,
EXOC3L2, ACR, HOMER3, LGR4, LDLRAD3, MAP7D1, UGGT1, PCDHGA9, TSLIG3A, SLC41A3, SDC3, TUBGCP4, KITLG, TSPAN2, PSD2, DAB1, NUP153, PHC2, ZNF445, ABCG1, ZP1, XAB2, GPR132, BNIP5, C8orf76,
RHOD, KCNK4, MLEC, RAB10, SNRNP40, GOPC, HCFC1R1, ALOX5AP, CCND1, AFF1, NAT8B, RIMS3, MRTFB, FAM107B, KLHL3, CCDC63, SPSB1, LY6D, TGIF2, PLA2G7, KIF13B, LPAR4, STYK1, STAG1, OTUD7B,
HIF3A, ZDHHC6, SPATA22, SRI, FOSL1, SGCG, NR1I2, SLC25A53, WWC2, TBCCD1, FGD3, KDM5C, STRIP2, CDK5RAP2, FZD7, SNAPC4, STK36, CBLL1, GAL3ST3, ATP1B2, EPN3, EDNRB, UCMA, KCTD12, SERPINA5,
JPH4, IWS1, NYAP2, PLA2G4E, P2RX4, NCOA1, ALPK2, NLRP10, ARFRP1, POLR3K, RLIG1, KANK2, MPIG6B, OLR1, SAMD14, PLEKHO2, FIZ1, MEGF11, DPP6, MALT1, SAXO5, XKR8, STOM, HSD11B1, TTLL4,
NWD1, PSIP1, LXN, PCDHGA1, EN2, DEGS1, MYL1, GLDC, KIF13A, COX6B2, ARMH4, LPAR2, BRD9, SON, ATP4B, CDCA5, STK11, SVIL, CCNK, CHGB, STK35, CNTN6, C12orf42, FOXK2, SHISA2,
PPP1R17, DCTN1, RBFA, RMDN3, LGR6, PROK2, PPP6R1, ZC3H4, ZER1, STAC, PAG1, KRT84, RSBN1, COX11, RUBCN, CNOT4, BMPR1A, HBP1, RBM8A, DTX1, LRCH4, KRT39, HYLS1, RGMA, E2F3,
PDHX, APH1B, RO60, PDCL, ATL2, MYADML2, KLF3, UPK1A, HORMAD2, CUL3, EPHA2, RBL2, SLC12A3, RHOT1, DEPDC5, COL27A1, ABRAXAS1, GPR39, CNIH4, PTGIS, VWA5B1, SLC6A1, MRPL49, ZCCHC8, SLC25A18,
PTPRC, TREML1, HPCAL1, CAMK2B, SMC1B, ZNF608, NT5M, TBC1D7, ZNF319, QRFP, DNMT1, RAPGEFL1, TRIOBP, DOCK9, TMEM234, KRT27, RGS8, ETS1, MCC, RPSA, KRT4, HES3, EVA1C, LRRFIP1, CBFA2T3,
PAX6, GALE, RCAN3, PCDHGB2, CASP16P, PITPNM3, CASR, MROH9, TAF12, GLTPD2, ARHGAP21, ATP6V0D2, SEBOX, SLC1A3, PLA2G2D, MLLT6, NKAIN4, TXLNB, TPCN1, LMX1A, IRF5, ANKS1A, WDR82, ROMO1, DUS3L,
PREX2, ITPRIP, SLC9B2, PLCB3, ZNF354C, HTRA1, BRF1, ATF5, DHRS4, DUSP9, WDR76, MON1B, PCDHGB7, TRPC7, YKT6, MZT1, BPIFA2, HIC1, CHST14, F9, TBX3, NXPH3, KCNN3, PRRG2, IZUMO1R,
SYNE2, APOL2, POLE4, YPEL2, GIPC2, CPN2, TMEM47, HERC3, CD248, OR1N2, MAPKAPK2, UNC119B, SACK1A, GRIA4, TLX3, GLDN, SRRM4, WASF2, TESC, ANK1, SRL, CREG1, TIE1, KMT2C, CAPN15,
RNF112, HNRNPU, INCENP, ST6GALNAC4, CXCL14, AQP4, RAB4A, GPR37L1, THOC7, SCRN1, BOLA3, C1orf116, KCTD2, ANK3, KCNK13, DIPK1B, CIMIP4, UBTD1, INSM2, SESTD1, CPM, TOMM40L, SSC5D, SERINC2, GTF3C4,
DYNLRB2, TRPT1, MLLT1, GPR142, POU3F4, PDCD10, CHML, MRC2, FAR2, PPM1D, STX1B, ACAT1, MYF6, TEX2, APOOL, TBX19, PCCB, CORIN, KRT40, IER3IP1, C14orf39, INSIG2, GABPB2, TOB1, DESI1,
RETREG3, CHRND, ANKRD42, SHISA6, LKAAEAR1, NTN1, SNED1, CLDN18, KHSRP, PRSS33, ERRFI1, A2M, LRP8, VIM, FAM78B, KLHL30, TP53I11, ZDHHC18, FGF1, RAB3D, RPS6KB2, COL13A1, MED22, SOAT1, RXYLT1,
PIP5K1C, OR1M1, MAMDC2, CCDC137, CGRRF1, DHDH, SLC35D1, ST8SIA5, XRCC1, TFAP2A, CACTIN, AP1AR, TKFC, MFAP3L, PC, COQ10A, CIZ1, TMEM37, FXN, SOBP, THSD7A, PIWIL4, INTS11, PHF8, RHOBTB3,
LCP1, CFAP184, MREG, ZFPM2, RGS3, ORAI3, PLXNB2, DDX31, MEX3A, ZWILCH, SH3BP1, GOLPH3, ARHGEF19, FOXC1, PPP1R16B, FANCG, FDXR, EFR3A, HK2, UBTF, SPECC1, ZC3H12A, LAMTOR1, RAMP2, ACOX2,
UBE2L3, PCDHGB5, HCN4, TMEM59L, KIF3B, TMEM100, SLC25A42, LYAR, CYBB, GARIN1B, ACER1, PFKFB4, USPL1, ARL13A, LINGO3, YIF1B, MPV17L2, LRIF1, ASB2, CCDC28B, SFTPA1, DNASE2B, STRC, KCNA6, CCDC14,
ACKR5, KDM7A, IL13, C8A, CACFD1, SNX17, RHBDL3, GMEB1, FCMR, KYNU, OR4D6, PKLR, NOTCH1, SDF2L1, SPAM1, FAAP20, MAZ, SAT1, COTL1, LPP, PCNX4, SLCO4A1, MAPK8IP1, EBF1, RNH1,
HOXA7, NCK1, USP24, TRIR, COX4I2, PES1, GLI1, LAPTM4B, IRGM, BIRC2, ZNF316, HAUS5, VPS26B, PLEKHO1, MYORG, OSR1, MRPL9, PDE9A, C8B, GDF2, CYP27A1, RBBP4

Low expression (389):
UTP4, SLAMF1, GPR55, CENPM, CHSY3, CA3, CNTN5, NR2E1, FOSL2, EDN2, EHF, PRPS1L1, ABCB7, AMHR2, LMLN, HOXC6, VAMP5, GMPR, IFT74, TAC3, ZNF250, TSHR, SENP7, TMTC4, ALK,
TAPBPL, FCHO2, RALBP1, DKK3, PDGFD, SINHCAF, GK2, LMAN1L, MINDY4, SELP, LRATD2, NETO1, MBD3L1, C1S, PNLIP, NKAPD1, PDE1A, NECAB2, DRD2, FHL5, CERS5, CER1, PTGS1, GABRA2, ZNF394,
TNFRSF14, P2RY12, CHRNA2, TRAK2, TSEN34, LMNA, PDLIM5, BRINP3, MAP1S, SRD5A1, PLEKHA3, FCGR2B, MAK, HTATIP2, OR4K5, KCTD4, TLR2, TMC6, MAGT1, NFKB2, KCNJ2, SPACA3, RNASE9, STX1A, ZNF2,
MEOX2, FZD6, CDKN2C, GC, SNAPC1, STARD3NL, BPIFB3, ESR1, MTNAP1, SMURF1, CNGA4, KCNB2, GALNTL6, HESX1, FGF4, WDR6, RCN1, EFNA4, TRIM63, IRF8, LENG9, PAMR1, TCF21, AVPR1A, OPRM1,
FAM171B, MOB1A, CAPZA3, TCTN3, RXFP3, SPCS2, GATA1, RPL27A, CARTPT, ZFP64, SOX17, CDK9, IL36R, VPS35, MOSPD3, CENPB, BMP10, CEACAM20, TMEM17, S100A10, XPNPEP2, LPL, SNAPC2, ACP6, TTC14,
CFAP20DC, RABIF, SPAG11B, GPER1, TRERF1, SEMA3C, AFAP1L1, KCNIP2, DCLRE1C, PPIA, ATF7, SEC61B, PGRMC1, KEAP1, SLC5A12, CLEC10A, CAPN6, DNAJB9, PTPRH, FSTL5, FAM228A, SLC6A7, DOCK7, MYOT, CNN2,
PRPF3, TOX3, CERS4, CHRNA7, ACRBP, DYNLL1, ANGPTL7, DCC, SLC17A8, LY6H, MAN2B1, MSL3, GPRASP3, ADSS2, CRYGD, TRIM21, APOA1, AP2A2, FOXA1, SNCAIP, RPS16, ZBTB1, NTPCR, CPXM1, YARS2,
GDPD3, ANKRD11, SLC22A17, PNMT, ALDH1B1, BNIP3L, ANKRD10, NOD1, NUP58, CD80, F2RL2, GALNS, SLF1, RHAG, CAV3, USP11, COX19, BDNF, RMDN1, RPL8, MEIG1, MKRN2OS, PPIH, PTP4A3, PYGL,
CNIH3, TP53BP1, ANKRD49, RPS23, SAXO1, MAP6D1, GPX3, RXFP1, EGLN3, FZD2, DCP1B, DMTN, MATK, FOXA3, PTPRN, ZNF804B, IDH1, ANGPTL4, SLFN5, ANGPTL3, SSR2, SLC16A5, CACNA2D1, MSLN, KLHL21,
BPIFB6, ABCD1, COL24A1, SHOC2, NRP1, CERS3, SNCA, ZSCAN21, WDR45, ARF5, IGDCC3, ERLIN1, DDHD1, PLD3, TNFAIP6, DEDD, CFAP36, CCNC, OSCP1, HMGB4, CYP4F22, PRMT1, PPP1R1A, NRG4, ENC1,
SSBP4, OBI1, NTSR2, PTBP1, IPO4, FAM3C, TMEM179, ENTPD1, NUP205, CBX5, CPNE6, CACNA1H, PPP6C, CPNE4, HDGFL2, CHIC2, NEIL2, FGF16, CHUK, MEST, FZD10, ZNF689, AMOTL1, PAM, NLRP9,
DNAJC13, BATF3, STX17, NME5, WDR12, CACNA1B, STARD4, EXOSC5, TGFB1I1, RAPSN, THBS3, REG4, HSPH1, CDC25C, FLOT2, SERTAD4, ADH5, ZNF773, EIF3D, C18ORF21, BTRC, TRA2B, THAP4, RAC3, CYP7A1,
HAP1, MB, MYCBP2, PDLIM7, MCUB, UCHL1, IL17D, TP53, HS6ST3, WDR11, OLFM2, IFRD2, VN1R4, ICA1L, TMEM150A, GJB4, CHAF1B, HP1BP3, CD200, SDF4, PRELID1, ADRB1, SNTG1, C19orf53, DRD5,
RALYL, DAPK1, GLIS1, HOXA2, CISH, DBN1, SWI5, CTSS, MVK, TACR3, UBE2N, GRN, MTFP1, HELT, STRA13, RNPEP, PNMA5, TCEAL6, STAU2, RPF2, SFT2D1, RPL7A, ZMYND15, FANCL, KCNG2,
EVL, SPATA7, GALR1, UGDH, STX16, HACD2, PPP2CB, AGR2, COPS6, PMS1, SLC35F5, NT5DC1, LCT, RSAD1, DPYSL2, KCNT2, SLC7A7, TRIM2, ZFYVE21, STXBP6, DSG4, RGS11, CD163, SUPT6H, ALG5,
TLX2, RDX, ARNT2, LGALS12, SMARCA5, SLC33A2, LRRC7, FFAR3, TRPC4, MMACHC, RPS6KA4, CRTAC1, LY9, SPATA9

Gene list: cerebellar white matter
